Disease: splenic marginal zone lymphoma
Species: Danio rerio
Database: Alliance of Genome Resources disease annotations
Description: A marginal zone B-cell lymphocyte located in the spleen comprised of B-cells in place of white pulp.
Identifier: DOID:0050750
Synonyms: splenic lymphoma with villous lymphocytes; splenic marginal zone B-cell lymphoma
Parent terms: is a marginal zone lymphoma; is a bone marrow cancer; is a spleen cancer
Evidence codes: IEA electronic annotation

Associated genes (1):
- cd79b (CD79b molecule, immunoglobulin-associated beta): marker via orthology, IEA based on CD79B (Hsa)
